Regulator: RELB (RELB proto-oncogene, NF-kB subunit)
Species: Homo sapiens
Database: RegNetwork

Targets (154):
ACTA2, ADAMTS13, AIM2, ALOX12-AS1, ANKRD33B, AP4E1, APOL3, ARL6IP5, ASB2, B2M, BCL7A, CCDC28B, CCL19, CCL21, CCL5, CCR8, CD14, CD40, CD80, CDKN1A, CFAP91, CFLAR, CHUK, CLIP2, CREB1,
DPF2, DUSP22, DYNLT4, ECE1, EML2, EML2-AS1, FAS-AS1, FBRS, FCER2, FFAR1, FSTL3, GHRL, GPR132, GPR55, GPR68, HDAC6, HIVEP1, HLA-B, HMGXB4, HORMAD2, ICAM1, IKBKB, IKBKE, IKBKG, IKZF3,
IL4I1, IQCC, IRF2, ITGAM, ITGB8, KMT2E, KPNA2, KPNA6, KSR1, LAD1, LINC00623, LINC00926, LINC00944, LINC01138, LINC01366, LINC01465, LINC02363, LPXN, LTA, MAML2, MAP3K14, MAP3K5, MARF1, MICOS10, MICOS10-NBL1,
MIR3190, MIR3191, MIR330, MIR3529, MIR4285, MIR4734, MIR484, MIR5088, MIR5700, MIRLET7I, MKNK2, MLLT6, MMP9, MREG, NCF2, NDE1, NEK8, NFAT5, NFKB1, NFKB2, NFKBIB, NFKBIZ, NIBAN1, NID1, NUP153,
OR7E91P, ORAI1, PIGR, PIK3CD-AS1, PLAAT2, PLEKHG6, RAB11FIP1, RAB35, RASSF2, RELA, RELB, RGS1, RHEX, RPRD2, SELE, SGPP2, SH2B3, SIN3A, SIRT2, SLC41A2, SMAD3, SMARCA4, SMARCB1, SMARCC1, SMARCC2,
SMARCE1, SMG9, SNX20, SORL1, SPPL2A, STARD13, SYNE3, TANK, TAPBP, TAPBPL, TICAM1, TLCD1, TNFRSF4, TP53, TRAF1, TRIM31, TRPV3, TVP23A, USP11, USP49, WDR11, WDR11-DT, ZBTB1, ZBTB10, ZBTB25,
ZBTB32, ZKSCAN8, ZNF506, ZPBP2
